Gene list: hsa-miR-3940-3p
Species: Homo sapiens
Database: Harmonizome dataset TargetScan Predicted Nonconserved microRNA Targets
Link: http://www.targetscan.org/cgi-bin/targetscan/vert_70/targetscan.cgi?mirg=hsa-miR-3940-3p
Set type: microRNA
Association: target gene-microRNA associations predicted using nonconserved miRNA seed sequences
Measurement: association by computational motif search

Genes (104):
ZNF346 GHRH PTGES INPP5E EXOSC6 ARHGEF7 PDE4DIP PRSS36 CLCN7 TEX22 ZSWIM1 HS6ST1 CORO1B LFNG METTL2B SLC27A1 PITX1 KDM4B MTARC1 MAGIX DISP3 NAT9 METTL2A KLLN RNF222
BDH1 RAB36 FOXP4 PLEKHG5 DIAPH3 PARP10 MACF1 PPARGC1B ALDH4A1 ARHGDIB KBTBD13 TOMM34 MYO16 PWWP2B SYTL4 NCOA2 BAIAP2 PDE1A PDIA6 DELEC1 GPRIN2 NDUFA11 DARS2 PIP4K2A PTGES3
SYT6 ARHGEF26 KRTAP5-3 TTC39A CLEC4E SEC14L5 ARHGAP1 RRP1 CSTB IKZF1 STK10 ERGIC2 KLHL32 ANKRD23 SIRPB2 VWA1 BIRC5 LDAF1 ADAMTSL1 CACNB3 PLEKHA7 POU2F2 SRPK1 SLC6A19 A4GALT
ZBTB7C RNFT2 LTBP3 ERCC4 MRFAP1 RFNG SPRING1 PHETA2 PDGFRB ATXN7 CHRM1 COMT HRH2 TAS1R1 IRAK4 KLHDC7A MRPS35 TBC1D22A EDC3 ATXN3 SLC28A2 CCDC184 MS4A15 IGF2BP1 SNX11
GNG2 CYP2A6 PGLS FHIP2B
